Disease: Nicolaides-Baraitser syndrome
Species: Xenopus laevis
Database: Alliance of Genome Resources disease annotations
Description: A syndrome that is characterized by severely impaired intellectual development, early-onset seizures, short stature, dysmorphic facial features, and sparse hair and that has material basis in heterozygous mutation in the SMARCA2 gene on chromosome 9p24.
Identifier: DOID:0081441
Synonyms: intellectual disability-sparse hair-brachydactyly syndrome; NBS; NCBRS; sparse hair and mental retardation; sparse hair-impaired intellectual development syndrome
Parent terms: is a autosomal dominant disease; is a intellectual disability; is a syndrome; is a hypotrichosis; is a Congenital Foot Deformities; is a Facies
Evidence codes: IEA electronic annotation

Associated genes (2):
- smarca2.L (SWI/SNF related BAF chromatin remodeling complex subunit ATPase 2 L homeolog): implicated via orthology, IEA based on SMARCA2 (Hsa)
- smarca2.S (SWI/SNF related BAF chromatin remodeling complex subunit ATPase 2 S homeolog): implicated via orthology, IEA based on SMARCA2 (Hsa)
